# CCL3L1

Organism: Homo sapiens
Source: Harmonizome dataset Pathway Commons Protein-Protein Interactions
Set type: interacting protein
Association: protein-protein associations from low-throughput or high-throughput protein-protein interaction data
Measurement: association by data aggregation

chemokine (C-C motif) ligand 3-like 1. This gene is one of several cytokine genes that are clustered on the q-arm of chromosome 17. Cytokines are a family of secreted proteins that function in inflammatory and immunoregulatory processes. The protein encoded by this gene binds to several chemokine receptors, including chemokine binding protein 2 and chemokine (C-C motif) receptor 5 (CCR5). CCR5 is a co-receptor for HIV, and binding of this protein to CCR5 inhibits HIV entry. The copy number of this gene varies among individuals, where most individuals have one to six copies, and a minority of individuals have zero or more than six copies. There are conflicting reports about copy number variation of this gene and its correlation to disease susceptibility. This record represents one of two copies that are present on the ALT_REF_LOCI_2 alternate haplotype of the GRCh38 human reference genome assembly. Alternative splicing of this gene results in multiple transcript variants. [provided by RefSeq, Apr 2014] (NCBI Entrez Gene Database, 6349)

Genes (5):
CCR5, GRK6, DPP4, CCR1, CCR3

Link: http://www.ncbi.nlm.nih.gov/gene/6349
